Disease: Hereditary elliptocytosis
Species: Homo sapiens
Database: Orphanet rare diseases and associated genes
Description: Hereditary elliptocytosis (HE) is a rare clinically and genetically heterogeneous disorder of the red cell membrane characterized by manifestations ranging from mild to severe transfusion-dependent hemolytic anemia but with the majority of patients being asymptomatic.
Identifier: ORPHA:288
Parent terms: is a Rare constitutional hemolytic anemia due to a red cell membrane anomaly

Associated genes (4):
- GYPC (glycophorin C (Gerbich blood group)): disease-causing germline mutation(s), PMID:1884026 PMID:8353290
- SPTA1 (spectrin alpha, erythrocytic 1): disease-causing germline mutation(s), PMID:23664421
- SPTB (spectrin beta, erythrocytic): disease-causing germline mutation(s), PMID:23664421
- EPB41 (erythrocyte membrane protein band 4.1): disease-causing germline mutation(s), PMID:23664421
